# ZNF350 (zinc finger protein 350)

Organism: Homo sapiens
Source: ChEA3 tissue library, pancreas
Content: genes co-expressed with the factor in samples of this tissue

Co-expressed genes (300):
ING3, SLU7, MIER1, MRPS31P4, NSUN3, GTF2B, FAM204A, ZNF14, CNOT6L, CRBN, C9orf72, ZNF880, EMC3, MINDY3, ZNF564, RIT1, ZNF136, BRAP, NRBF2, MAN1A2, IK, PRPF18, ZNF615, ELF1, PLEKHF2,
RSBN1, RAB8B, CDC42SE2, FIP1L1, ZNF267, PPP2R3C, HELQ, ARMC8, ZNF148, DENND1B, PAIP2, BBOF1, C3orf38, EPC2, METTL14, DPP8, ZCCHC17, ZFAND6, WTAP, TMEM170B, RIOK3, PPM1A, VCPIP1, ZNF75A, HECA,
TBCEL, RP11-403I13.4, GKAP1, ZNF277, SRFBP1, FGFR1OP2, YPEL5, ZNF624, STAT4, SNRK, ZNF502, SAMTOR, METTL25, LIN54, DCK, MTRF1L, MFAP1, HIPK3, EIF4E3, FSIP1, ZNF271P, SYF2, ZSCAN12, R3HCC1L, PGGT1B,
FBXL3, SNX2, ZNF613, MRFAP1L1, CDC14A, CEP120, SHOC2, TANK, TIGD6, AL356053.1, WDR20, BNIP2, OSTF1, FBXW7, ZNF25, LZIC, CYLD, DDX59, DCUN1D1, IPCEF1, ZNF430, LUC7L2, OBI1, ZNF484, TASP1,
CDYL, SAMD3, RAB11A, CGRRF1, PRMT9, CEP85L, POLR2M, MYCT1, ZNF227, RASSF5, GIN1, RELL1, ZBTB14, SMARCE1, RO60, ZNF559, CCDC7, ZNF79, ZNF800, CRNKL1, EAPP, TPTE2P5, PCGF5, AC013264.1, ZSCAN32,
EAF2, GCA, ZNF649, PARP8, C1orf162, CIRSR, AGGF1, PNRC1, GPBP1, RP11-632K20.7, INTS12, SGMS1, UIMC1, ZNF35, MBD2, DPY19L1P1, BAG5, KBTBD8, CWC27, UBE2Q2, CHIC2, ANKAR, ZFAND1, RC3H1, NCOA4,
PRKCQ, PITHD1, OMA1, SMAP2, SETD3, ISCA1, ABI1, TBPL1, ZMAT2, GMFG, ZCCHC2, IFT88, SNAP29, FRG1, TARS3, AC093642.5, MKRN1, SBDS, RP11-582E3.4, MPP7, GPR18, ZNF256, CSNK1G3, THUMPD3, ZNF501,
AIMP1, TTC1, ANKRD49, C11orf58, CYRIA, ARL14EP, USP3, EAF1, TCP11L2, PKIA, IFT74, RNF13, CLIC2, TDRD3, FBXO7, IFT57, ZCCHC7, SAMSN1, SH2D1A, ANKRD13C, CISH, NUP54, LRRFIP2, PLEK, KLHDC1,
RPL5, TRIM23, ZNF510, TSNAX, SRRD, ZCCHC10, BECN1, H2BC4, RP11-206L10.8, GIMAP7, BCAS2, CX3CR1, ZFAND4, H2AC8, IQUB, LZTFL1, ZNF34, CDC73, PPP1R21, RCHY1, C21orf91, KLHL8, PPIL4, SNIP1, STX11,
GABPB1, LCP2, JAK2, FAM13B, NACA, NT5C3A, CDKL4, ZNF699, PRKCH, NDUFA5, GIMAP6, CDC40, FAM107A, GZMB, ZNF836, CD52, BCL2, PET117, PPP3CC, CYTIP, YY1AP1, PLA2G12A, DNASE1L3, FAM117B, TBX21,
N4BP2L1, TMEM71, ARHGEF6, GIMAP4, CD302, KDM4C, SENP6, RNF11, DYRK1A, ACVR2A, TRMO, RP11-849F2.7, SETDB2, PCNP, RAP1B, RAB30, ZNF570, UTP23, SNTG2, RASGRP1, CXCR2, ZNF845, ZIK1, AL078584.1, BIN2,
CNST, PIK3CG, GPR65, ZNF394, THAP5, LY86, SHLD3, ZNF155, ERG, APBB1IP, WAPL, PCMTD1, LRRC8B, KIAA1586, BTLA, ZNF17, NEK1, CALHM6, ARHGAP25, PNPLA8, IKZF1, ZNF180, FYB1, PTPN4, DPY19L1P2
